Organism: Homo sapiens
Source: Enrichr library DSigDB
Set type: genes related to a drug: targets, kinase assay hits, perturbation signatures and literature links
Resource: http://tanlab.ucdenver.edu/DSigDB/DSigDBv1.0/

Genes (160):
ABCA1, ABCG2, ADAM10, ADAM17, ADAMTS13, AFP, AK5, AKR1B1, ALB, ALK, AR, ATP8A2, ATXN2, AURKB, BBS9, BCL2, BCL2L1, BECN1, BID, CASP3, CASP8, CASP9, CCNB1, CD34, CD4,
CDH2, CDKN2A, CDT1, CFTR, CHRM4, CHRM5, COG3, COX8C, CSF2, CSF3, CXCL12, CYCS, CYGB, CYP19A1, CYP2C8, CYREN, DCR, DDR2, DRD3, EGF, EGFR, EIF4EBP1, ELF3, EPHB2, ERBB2,
ESR1, F9, FGF13, FLT1, FLT4, GCK, GINS1, GMNN, GYPE, HBA1, HBB, HCRTR1, HLP, HPD, HRAS, HSD17B1, HYCC1, IDE, IFNA1, IFNA17, IFT46, IGFBP1, IL10, IL1B, IL2,
IL3, IL6, INS, JAK2, KDR, KIT, KRT19, LARP6, LDHA, MAP3K1, MAPK14, MAPK3, MC4R, MCL1, MDM2, MDM4, MET, MMP9, MTOR, MYC, NCOA2, NFE2L2, NFKB2, NR2E3, NR2F2,
NR5A1, NR5A2, NSG1, NTSR1, OPTN, OXSM, PARP2, PAX3, PAX8, PCNA, PDGFRA, PDGFRB, PGF, PGP, PHETA1, PLXNA3, POLD4, PPARG, PR@, PRDX2, PRNP, PTEN, PTK2B, RAF1, RASGRF1,
RBM15, RBP3, RHO, RNASEH2A, RPN2, RPS6KB1, SETD2, SGSM3, SLC17A5, SLC22A1, SMUG1, SNRPN, STAT3, TAAR1, TACR2, TDP1, TEK, TFE3, TG, THM, TIMM8A, TLK2, TM7SF2, TNF, TNFRSF10B,
TNFSF10, TP53, TPM3, TRAPPC9, TSC1, UCHL5, VEGFA, VHL, XRCC1, ZHX2

Gene set: Sorafenib tosylate BOSS
